Gene set: germarium-derived female germ-line cyst formation (GO:0030727)
Species: Drosophila melanogaster
Database: FlyEnrichr library GO Biological Process GeneRIF Predicted zscore
Set type: genes predicted for the term from their co-expression with genes already linked to it

Genes (29):
- Nup154 (Nucleoporin 154kD)
- Pi3K92E (Phosphatidylinositol 3-kinase 92E)
- E2f1 (E2F transcription factor 1)
- Spc105R (Spc105-related)
- wge (winged eye)
- Akt (Akt kinase)
- PolH (DNA polymerase eta)
- mop (myopic)
- rod (rough deal)
- trr (trithorax-related)
- Pak3 (Pak3)
- Ge-1 (Ge-1)
- mei-41 (meiotic 41)
- Vang (Van Gogh)
- Nup214 (Nucleoporin 214kD)
- Rok (Rho kinase)
- Dcr-1 (Dicer-1)
- mld (molting defective)
- kuz (kuzbanian)
- cnk (connector enhancer of ksr)
- msps (mini spindles)
- pds5 (precocious dissociation of sisters 5)
- Map205 (Microtubule-associated protein 205)
- Sym (Symplekin)
- POSH (Plenty of SH3s)
- SMC1 (Structural maintenance of chromosomes 1)
- emb (embargoed)
- Cul4 (Cullin 4)
- hep (hemipterous)
